Set: Onda 8
Species: Homo sapiens
Database: Enrichr library DepMap CRISPR GeneDependency CellLines 2023
Set type: genes whose CRISPR knockout reduces the fitness of a cancer cell line
Resource: https://depmap.org/

Genes (247):
KDM5A, CXCL2, GSDMD, VEZF1, RBM5, USP14, KLF16, POLR2M, NFRKB, RPP25L, XRCC2, INTS13, TAF6L, PHF12, HEMK2, PNPLA6, NUP37, WWTR1, INTS10, UBA6, TIPARP, PYM1, VEZT, DUSP1, OR4C46,
BRCA1, AMBRA1, MIGA2, ELOA, LMNA, OST4, NUP58, NUP188, HAPLN2, WDR73, VPS4A, UBB, TRIP13, TGFBR1, ITGB5, LENG8, CTDNEP1, DNAJA1, APEX2, BAP1, RBM27, POC1A, SLC35B2, BRAT1, DICER1,
GOLGA6B, PTK2, LARP1, SUPT7L, HSD3B1, TUBE1, FANCM, TM9SF3, TLN1, SRD5A3, MED7, CDS2, PPP6R3, NPM3, NOS1AP, OLFML3, NCKAP1, TTYH2, KATNB1, KNTC1, FGFR1, CCNC, LCMT1, UBE2Z, SNRNP48,
HIKESHI, DPM3, ZNF367, E2F1, ERCC6L, VCL, ELAVL1, UGT1A4, MAP1LC3B, FAAP24, NASP, CIRSR, ABHD11, GGNBP2, PRCC, TXNDC17, KPNA2, ZC3H4, PRRC2A, UBE4B, BTAF1, EXT2, RELA, GOLGA6L6, FAF2,
SLC31A1, LCE3A, FZR1, REV3L, MAPK15, RGR, RAB10, UBE2V1, WDR48, YPEL1, POLR3D, AGO2, C19orf25, PRKAR1A, PTDSS1, HNRNPA2B1, SLC25A38, UNC50, POC1B, JUN, VPS54, B3GAT3, RBM12, TEDC2, ANKRD11,
TIPRL, SUPT3H, NIPBL, SLC25A28, HEXIM1, NFKBIB, CPAMD8, KDM8, MEIOC, IST1, COIL, CD2BP2, ARMC6, H2AC7, SCNM1, ARPC2, CHTF18, OR10A4, SLC35D2, RTTN, ZBTB39, DUXA, OR4K1, TOX4, FERMT2,
TFDP2, XRCC1, CEACAM6, PPP6C, TUBD1, UBIAD1, PMVK, CWC25, TRAPPC2L, GOLT1B, ANKRD52, LST1, ATXN10, PDCD6IP, OR6C6, ZBTB7A, AP1B1, BRCA2, JTB, C3orf38, USP1, INHBE, DSCC1, POLR1G, VPS53,
TXNRD1, ZNF593, POLE3, HSF1, COG2, CYB5R4, CCDC12, AMY2A, FOSL1, PRDM10, ITGAV, KDELR2, SETD2, CHTF8, CFAP410, TRAPPC13, KIF2A, PRKAR2A, WAC, IMMT, JUNB, INTS14, FAM120A, PTMS, ATP13A1,
ARID1A, KCTD10, ARMC5, ILK, POTEH, AKR1B15, LUC7L2, YEATS2, FRS2, H2AC25, ZC3H3, EAF1, TACC3, KPNA6, EXTL2, FANCF, ICE2, NKX2-5, DEFB115, KRT4, ELMO2, EPS8L3, LENG1, AK2, ZEB1,
EXT1, LYSMD1, EPC1, NSMCE2, SPNS1, TMEM201, TPM4, LSM14A, PDCD5, DPM2, BARD1, CENPU, FANCI, CSH2, GPR132, GMNN, CEPT1, RNF40, SEPSECS, CDK5RAP3, TNPO1, NDE1
